Simultanagnosia
Homo sapiens, Harmonizome dataset DISEASES Text-mining Gene-Disease Association Evidence Scores 2025

An agnosia that is a loss of the ability to recgonize a whole image or scene while retianing the ability to recognize objects or details in their visual field one at a time. (Human Disease Ontology, DOID_0060148)

Set type: disease
Association: gene-disease associations from automated text-mining of biomedical literature
Measurement: association by text-mining

Genes (37):
PSEN2, TARDBP, APOE, MAPT, PSEN1, ABCA7, ACHE, PRNP, APP, TXNDC9, CNTNAP5, TENT5A, CHCHD10, MAPRE3, MAPRE2, TOMM40, NXPH3, SORL1, ADNP2, SLC6A3, CYP2C18, FUS, PSD2, NEFL, CHMP2B,
SNCA, TREM2, BCHE, BIN1, VCP, NXPH4, CLU, DOC2B, RUFY1, PRAF2, SERPINI1, ITM2B
